# ZNF623 (zinc finger protein 623)

Organism: Homo sapiens
Source: ChIP-Atlas target genes
Method: ChIP-seq peaks within 1 kb of the transcription start site, averaged over public experiments; at most 1,000 genes are listed

Genes ranked by mean peak score (641):
TLE5 SNRNP25 POLR3K FAM167B PLEKHG2 TEKTIP1 SEMA4B EML2 ALG8 PIANP CCNP VPS37B TWF2 IL17RD VAV1 CERS1 RAB1A CIROZ KSR1 GTF2H2C_2 GTF2H2C PSME1 TRAPPC3 MAP7D1 PDE6G
C5AR2 MAPK9 GGTLC2 ATOSA ORC5 RAI1 IL12RB1 PNCK ISOC2 GTF2H2 SBSN TTC1 NWD1 PDE4C CCNL2 CSF3R ZNRF4 SLC9A3 B4GALT5 CARHSP1 ZNF548 RND1 MFNG MTO1 TICAM1
ADAR PXMP4 POLR2D UNC13D SLX4 PIGO SCN1B KANK3 MED21 PDE4A ZNF292 TRIM15 TLR9 KCNJ4 GOLT1A GGT5 TGFBR2 LINGO1 RRN3 NOL6 PNPLA6 SLC1A2 GRM4 PPP5C PAXBP1
SH3BP4 GBA1 SPATS2L LOC112694756 LPIN1 MGAT3 LDLRAD2 SLC39A14 L1TD1 SNCB EIF4E1B TGFB2 WNT8A RHOH GGTLC1 CWC25 KCNN1 KAT8 MTFMT MRPS18A CPLX2 LRRCC1 NCKAP1L LOC105376731 BPIFB3
SCN3B TRIM37 H4C8 POLR2J3 OCSTAMP TBX6 HEBP2 CLPB NCF1 DYRK1A BEST1 NIBAN3 TPRA1 CASC3 PYCR2 EXOC2 CRY1 EFNA2 STAT6 SPATA20 GGTLC3 DAGLB SDC4 GALNTL5 RNF227
NAPSA ARHGEF19 AMDHD1 LPAR3 CD160 ANGPTL6 ALDH7A1 RBPJ NLE1 ZKSCAN2 METTL3 COQ10A TEX19 RPL36 HOXB13 ADA ABHD17A UBXN4 EDDM13 BRWD1 PPP2R2A BMP8B AGMAT WDR18 ARHGAP11A-SCG5
ARHGAP11A DEPP1 WASF2 FRMPD1 SPINK4 BCL9 LENG9 CCDC97 GPR137 PTPN5 ZNF790 NPY4R SMG7 CIMAP1D PSMC1 KCNB2 H4C15 H4C14 PPP1R9B DRC2 H4C3 ARFGEF2 MB BORCS6 SYNPO
PTPN3 SF3A3 YARS1 S100PBP SLC36A3 SPMIP6 H4C5 HIF3A PIP5KL1 NDUFS7 ITGB3BP EFCAB7 BANF2 LIPA HEXIM1 SUPT7L SMAP2 SLC4A1AP ZNF302 ZNF585B MDGA1 SLC35E2B DDHD2 ZNF829 ZNF568
WDR74 ING2 RBBP5 TMEM259 KLK15 PAFAH2 NUF2 ZNF675 TRIP4 SOX8 LMF1 RTTN ZNF529 ZNF382 H4C4 UBE3B FRAS1 ZNF566 COQ8B SPACA6 IGFN1 SCYL3 ZNF773 NME1-NME2 NME1
JTB SRCAP LOC730183 SEMA6D NDUFS3 KBTBD4 ATXN7L2 ZSCAN30 CHGB SPMIP10 HNRNPH2 ZNF383 HGH1 DNM1L DMAP1 PRR14 ZMPSTE24 TMEM242 PEX3 BAG6 ADAT2 ZNF527 TRMO ECE1 C19orf12
HEXA ZCCHC24 STX16 DDX3X TMEM248 PDCD7 SSBP1 ZNF793 CPPED1 ZNF571 ZNF540 DDX41 CDC6 H4C2 CXXC1 ZNF233 APC2 ZNF850 VPS33A PTPRU NANOGNB ITFG2 AARS2 KDM5C HTR1F
WDR36 SETSIP PLA2G7 SPRED1 PSMG3 USPL1 HMGB1 CLDN23 SRFBP1 RPL37 ACER3 SLC15A3 RPL26L1 POLR3B CCDC174 ZNF260 COL6A1 RPS19 EIF2B3 DHRS4 BLOC1S1 MRPL39 MCRIP1 FAM133B ZNF461
TNFRSF12A KCTD9 CDCA2 USP30 CCDC59 ATG101 ZBTB45 SLC24A1 INTS14 FUS CLTC SNRPD3 SH2D3C GUCD1 CYP4F11 INTS2 GOT2 GTF2H4 SPEF2 SLC25A53 RTEL1 TATDN3 NSL1 LTN1 TXN2
PRMT2 REXO4 SUPV3L1 HAUS5 SUPT5H BRPF1 ING4 CFAP92 DHX40 GOLGA3 FAM240A RPS7 NIPBL RPS26 PTP4A1 PHTF1 RFC3 ME3 H2BC26 H2AC25 ZNF408 DSTYK ARHGAP1 SLC1A3 TTC5
STX4 LRFN3 CACYBP RSPH4A GABARAP RBL1 RPL27 ENDOV WAPL UBE2B CDKL3 AJUBA ADAP1 HMGA2 GTPBP3 ANO8 UIMC1 PAK4 LAMP1 KAT7 AHRR STX6 RRP15 GADD45B WASHC2C
ERBB3 AP1G1 HES1 RPS4X PEPD CATSPERG S1PR5 MED23 ZNF335 SPAG9 RIOK1 H2BC18 CAGE1 EIF1AD CCAR2 BANF1 GOSR2 ZZEF1 MTF2 CYB5D2 SFSWAP CTIF CHD1 WASHC2A TFPT
SEC11A RAPGEF2 PRPF31 KIAA0319 ANP32E TMEM101 DYRK1B AUNIP RUBCN NDUFA2 IK FYTTD1 ZNF471 SEPTIN5 NMUR2 AGBL3 SYT14 MTRFR GABPB2 DCP1A ADAMTS10 ZCCHC4 SYNCRIP SUSD6 RBM42
PAK1IP1 MUC4 C6orf52 TRDMT1 SUSD3 RBM8A GPBP1 ARHGAP24 SEMA6A FEM1B TNFRSF10D RNPS1 NOL12 B3GALNT2 WDR70 RAD52 PAF1 ELOVL2 ITGA5 CDIPT TXNIP PRR14L BTN3A2 POMGNT1 ERAP1
RIMOC1 RELT MRM3 GLOD4 CPN2 ARSA ZNF165 PPP6R1 TEFM RASGEF1B RAC1 PPIP5K2 OTULINL GIN1 FLCN TTC27 RPL38 ZNF18 SELL PSMB6 PROX1 NFYC COX5A ZNF565 ZNF146
NOL7 MRPS15 GOSR1 ATP6V0D1 GTF3C5 UBC TMEM98 SMG8 INKA2 DDX20 ALG10B ADPRS MRPL27 HAGH FAHD1 EME1 DCAF10 DEDD COMMD2 ZNF180 VPS50 TMCO1 SMG5 IL17F HEPACAM2
BMS1 GABARAPL1 PRDX1 H2BC12 H2AC12 ZNF576 SPSB1 SLC35B1 MCOLN1 KMT2B IRGQ TOX4 THAP10 SNRNP35 RAB2B PRRT4 OSGEP LRRC49 ERAL1 APEX1 SPOP SNRPE SMG9 MTMR9 MAP4
FZD1 TMEM222 TIPRL HPS5 GTF2H1 PRRC2A GPHRB TBC1D19 SENP1 PSMD9 PFKM HPD CAT ZNF573 RAB7B NME2 CZIB COMMD4 SETD1A PRKAR1A NUP133 IQCH FRA10AC1 AIFM1 AAGAB
TAF15 IPO4 GINS3 CFAP298-TCP10L CFAP298 PSMC4 PNP IRX3 PLPPR2 PHF8 ILF3 CIC SPNS1 MYH7B LSR GSS GRPEL2 CEP120 ASPHD1 ZNF221 RAB11A DMKN ARHGEF1 STING1 DNAJB12
ZNF350 UBIAD1 TNFSF9 UBR2 TSFM INPP5B MCIDAS TMEM191B MCM3 CAPNS1 ZNHIT6 TBC1D17 BLOC1S6 AKT1S1 RMND1 C12orf43 DCPH1 ZNF518A H3C15 H3C14 CSTF2T ZNF567 ZFP30 VPS45 OVCA2
LYPD5 ALDH9A1 FBXO22 IFNAR1 ICE2 ZNF570 ZNF569 VTA1 NMBR ACTN2 ALDOA WTAP TNPO3 SOD2 UFD1 NFKBIL1 CDC45 ATP6V1G2 TRIM46 RPL5 MTMR12 KRTCAP2 GABPA ATP5PF RBM22
ABT1 DYNLT2B RBSN POLR2B NOA1 CFAP20 UFC1 RRP1B HSF2BP ZNF181 TOMM40 SLC27A4 DLL3 COA6 DPF1 MAPK8IP3
